Organism: Homo sapiens
Source: ChEA3 tissue library, other lower GI
Content: genes co-expressed with the factor in samples of this tissue

Co-expressed genes (299):
MAP2K6, RANBP17, PLCB1, RP11-193I22.2, NEBL, ELP3, NT5DC3, TTC21B, TEX55, TRPM6, RP11-382A18.3, CMYA5, MTND2P14, RP11-471G13.5, RP11-565H13.3, TFPI, ABCA12, AC092664.1, RP4-700A9.1, ATG12P2, NAP1L4P3, USP53, PKHD1L1, ZNF611, NANOGP2,
ANK3, PPM1H, GAPDHP49, AC010975.2, AC006116.14, RP11-191H23.1, ROS1, MTCO3P35, RPL17P25, RPS16P5, MEGF10, NEK1, MMP26, BTAF1, RPS20P15, NUP153, CTA-369K23.1, FSBP, IKZF2, TIMM9P1, LRRC1, MERTK, PAPSS1, TMEM154, FRYL,
GAPDHP44, AF196972.3, PRKX, PATJ, USP9X, DEFB104B, ENPP3, FCF1P5, HOMER2, AC016716.1, PPIAP10, SERPINB9, RP11-639F1.3, RPL7L1P2, SOX5, RP11-428I12.1, ARL5AP2, RP11-118D22.3, AC104651.3, SLAIN1, MTND3P6, RP11-34E5.4, RPS4XP10, CEACAMP1, HLA-Z,
ZNF562, CNKSR3, SLC16A1, HSPD1P11, GOLGB1, APOL4, MESTP1, STRBP, TFCP2L1, CTC-455F18.3, NFIB, ESYT3, CHD6, SPICE1, RP11-750I4.2, MTND1P16, ZNF814, AC011242.5, ZNF471, BCKDHB, MED28P6, RPS26P5, HGD, SORBS2, CTD-2036J7.1,
ENTPD3, SLC24A4, FREM2, KLRD1, ST3GAL6, RP11-287J9.1, HSPE1P11, NRBF2P1, NEK10, RAD54B, ACP3, RP11-52I18.1, ALDH6A1, NFIA, BOD1L1, ZNF670-ZNF695, MTARC1, GRHL2, RALGAPA1P1, INTU, CTAGE9, COX6CP17, KCTD9P1, ZNF589, SLF2,
RHEX, DEFB104A, CCDC125, AP002962.1, RP11-1060J15.3, HOOK3, PHF8, PLCH1, CTB-152G17.5, RP11-39E3.5, CCDC122, CTD-2062A1.2, CTD-2278B20.1, AC025750.5, RP11-460E7.9, KYNU, RP4-620E11.4, CHCHD4P5, CEP70, CTD-2540L5.9, CEP350, SQLE, AC010091.1, DOCK5, BRD7P4,
RP11-400K9.2, NAALADL2, PPFIBP1, MARK3P1, RPL7P36, PCCA, AL355480.3, RP11-452J6.2, POU5F1B, SRPK2, PGBD2, SNX30, RP11-316K19.3, MTR, RPL12P11, AC104772.1, PIKFYVE, TMCC1, CCDC30, RPL21P23, MTATP6P22, LONRF3, RP13-213K19.1, BPTF, RP11-315D13.1,
VPS8, MYLK3, POU5F2, L3MBTL4, LHFPL5, BAZ2B, GK5, IQCF3, RP11-749H20.3, GOLGA2P5, CFAP69, ATXN3, TPMTP2, AC008072.1, ZNF737, EHF, AK4, CTC-250P20.1, SMAD9, CYP46A1, MPPED2, PLEKHA5, MTRNR2L1, GJB6, RP11-809N8.6,
RP11-484L7.2, SH3YL1, RNF11P2, RP11-74D7.1, PHLPP1, UPK1B, DNAH11, ZBTB20, JTBP1, CCDC169, NOPCHAP1, KCNV1, RP11-467D10.2, RPL13P4, PDLIM1P4, HSPD1P14, RPS29P22, CCDC144A, SHPRH, CHCHD2P5, FGF13, POC1B, CCDC171, INTS6, PPIHP1,
AC006116.13, CARM1LP, MTND4P16, CRIPTOP5, AC069063.2, TFPI2, BARD1, RP11-71C5.2, WHAMMP3, BDP1, NXNL2, UNC80, AL023806.1, RP11-339D20.1, FBXO15, SPTLC3, CEACAMP2, RPS6KA5, IGFL3, REV3L, SLC39A14, PAICSP6, RP11-460N11.2, LCLAT1, RP11-9M16.3,
SLFN12L, GADL1, RP11-393I2.2, CTNNA2, RP13-39P12.2, HNRNPA1P54, TMC2, TTC7B, TRAPPC3L, FRMD4B, EFHC1, TIGD1, PNPLA5, HIBCH, EFCAB6, BMPR1B, TEC, KCTD4, TECRL, SERPINA10, TEX9, FAM228B, ZNF480, COA1, AC005730.2,
SLC4A7, ADAM32, RLIMP1, RP11-1264N5.1, DUOX1, SNRPGP18, RPS4XP5, RP11-876F14.2, IGSF11, PDZD2, PCLO, ZNF264, RP11-444E17.6, ANKRD36, XDH, ZNF626, TECTB, BNIP3P22, KDM5A, ERVW-1, FRK, PRRC2C, PSMD10P1, KMT2C

Transcription factor: ZNF652 (zinc finger protein 652)
